Regulator: Notch3 (notch 3)
Species: Mus musculus
Database: RegNetwork

Targets (41):
Maml3 Aph1c Jag1 Dtx3 Maml1 Rfng Aph1a Snw1 Psen1 Poglut1 Jag2 Pofut1 Numbl Lfng Vegfa Dtx4 Rbpjl Aph1b Ncstn Dvl2 Notch4 Tal1 Adam10 Adam17 Dtx3l
Dll4 Psen2 Mfng Dll3 Rbpj Dtx2 Notch2 Dll1 Numb Dvl3 Notch1 Dtx1 Hey1 Psenen Hes5 Dvl1
